Organism: Homo sapiens
Source: Alliance of Genome Resources disease annotations
Evidence codes: IEP expression pattern

Associated genes (5):
- ADA (adenosine deaminase): marker, IEP PMID:9255891
- TNF (tumor necrosis factor): marker, IEP PMID:20416219
- CRP (C-reactive protein): marker, IEP PMID:21426633
- IL13 (interleukin 13): marker, IEP PMID:20416219
- GALC (galactosylceramidase): marker, IEP PMID:12225900; IEP PMID:27490360; IEP PMID:29301655; 1 more

Disease: Mycoplasma pneumoniae pneumonia
A bacterial pneumonia that is caused by the bacterial species Mycoplasma pneumoniae. The symptoms include chest pain, chills, dry cough which is not bloody, excessive sweating, fever, headache and sore throat.
Identifier: DOID:13276
Synonyms: cold agglutinin positive pneumonia; mycoplasmal pneumonia; mycoplasma pneumonia; mycoplasma pneumonias; pneumonia due to Eaton's agent; pneumonia due to mycoplasma pneumoniae
Parent terms: is a bacterial pneumonia; is a Mycoplasma Infections
